Organism: Homo sapiens
Source: miEAA, NPInter precursor

microRNAs (1):
hsa-mir-98

microRNA set: NONHSAG031030
